# Breast_Culhane09_12genes_MolecularSubtype

Organism: Homo sapiens
Source: GeneSigDB
Tissue: Breast
Study organism: Human
Platform: affy_U133Plus2
Source paper: PMID 19723662, SupplTable21

12 Genes used for breast cancer molecular subtype assignment   

Genes (12):
BUB1B, CENPA, ERBB2, ESR1, GATA3, GRB7, NEK2, PGR, PLK1, RACGAP1, RAD51, RRM2
